Organism: Homo sapiens
Source: miEAA, KEGG mature

microRNAs (1406):
hsa-miR-6782-3p, hsa-miR-6883-3p, hsa-miR-218-5p, hsa-miR-6874-5p, hsa-miR-181c-5p, hsa-miR-3196, hsa-miR-128-1-5p, hsa-miR-940, hsa-miR-1237-5p, hsa-miR-605-3p, hsa-miR-6734-5p, hsa-miR-153-3p, hsa-miR-4783-5p, hsa-miR-199b-3p, hsa-miR-181b-2-3p, hsa-miR-7107-5p, hsa-miR-548n, hsa-miR-3937, hsa-miR-8055, hsa-miR-4693-5p, hsa-miR-6758-5p, hsa-miR-6859-3p, hsa-miR-3177-3p, hsa-miR-3140-5p, hsa-miR-637,
hsa-miR-466, hsa-miR-4749-5p, hsa-miR-335-5p, hsa-miR-654-3p, hsa-miR-4715-3p, hsa-miR-200b-3p, hsa-miR-4446-3p, hsa-miR-520c-3p, hsa-miR-548as-5p, hsa-miR-6865-5p, hsa-miR-6882-3p, hsa-miR-4735-3p, hsa-miR-491-5p, hsa-miR-6740-5p, hsa-miR-4766-5p, hsa-miR-6826-5p, hsa-miR-4253, hsa-miR-6515-5p, hsa-miR-129-5p, hsa-miR-4260, hsa-miR-6889-3p, hsa-miR-5681a, hsa-miR-4733-3p, hsa-miR-6894-3p, hsa-miR-708-5p,
hsa-miR-187-5p, hsa-miR-665, hsa-miR-4786-5p, hsa-miR-4719, hsa-miR-3616-5p, hsa-miR-1295b-3p, hsa-miR-3614-5p, hsa-miR-425-3p, hsa-miR-6512-3p, hsa-miR-1302, hsa-miR-5190, hsa-miR-4328, hsa-miR-888-3p, hsa-miR-210-5p, hsa-miR-6833-3p, hsa-miR-4436b-3p, hsa-miR-6732-5p, hsa-miR-4722-5p, hsa-miR-30c-1-3p, hsa-miR-3911, hsa-miR-6073, hsa-miR-548aw, hsa-miR-4318, hsa-miR-4649-5p, hsa-miR-4799-5p,
hsa-miR-6753-5p, hsa-miR-4659a-5p, hsa-miR-939-5p, hsa-miR-6133, hsa-miR-3195, hsa-miR-1180-5p, hsa-miR-1304-3p, hsa-miR-4720-3p, hsa-miR-570-3p, hsa-miR-4520-2-3p, hsa-miR-1203, hsa-miR-6739-5p, hsa-miR-4784, hsa-miR-25-3p, hsa-miR-6773-3p, hsa-miR-3134, hsa-miR-5696, hsa-miR-23c, hsa-miR-6759-5p, hsa-miR-362-5p, hsa-miR-3936, hsa-miR-6745, hsa-miR-4511, hsa-miR-520d-5p, hsa-miR-125a-5p,
hsa-miR-6845-5p, hsa-miR-3682-5p, hsa-miR-363-3p, hsa-miR-329-3p, hsa-miR-548ay-5p, hsa-miR-424-3p, hsa-miR-4716-3p, hsa-miR-6736-5p, hsa-miR-99b-5p, hsa-miR-6816-5p, hsa-miR-152-3p, hsa-miR-5692b, hsa-miR-203a-5p, hsa-miR-548o-5p, hsa-miR-6852-5p, hsa-miR-542-3p, hsa-miR-4258, hsa-miR-484, hsa-miR-4418, hsa-miR-16-1-3p, hsa-miR-504-5p, hsa-miR-513a-3p, hsa-miR-6514-3p, hsa-miR-30d-5p, hsa-let-7f-1-3p,
hsa-miR-7977, hsa-miR-15b-5p, hsa-miR-5006-3p, hsa-miR-617, hsa-miR-647, hsa-miR-6769a-3p, hsa-miR-16-5p, hsa-miR-6855-3p, hsa-miR-4695-5p, hsa-miR-199a-5p, hsa-miR-7973, hsa-miR-6877-3p, hsa-miR-340-5p, hsa-miR-6803-3p, hsa-miR-30a-3p, hsa-miR-942-5p, hsa-miR-6727-3p, hsa-miR-4658, hsa-miR-1197, hsa-miR-4723-5p, hsa-miR-3913-3p, hsa-miR-7844-5p, hsa-miR-6884-5p, hsa-miR-3124-3p, hsa-miR-6768-5p,
hsa-miR-6821-5p, hsa-miR-505-3p, hsa-miR-3170, hsa-miR-4768-3p, hsa-miR-3065-5p, hsa-miR-4471, hsa-miR-4632-5p, hsa-miR-6844, hsa-miR-6885-3p, hsa-miR-6735-3p, hsa-miR-6788-5p, hsa-miR-520f-5p, hsa-miR-3175, hsa-miR-128-3p, hsa-miR-183-5p, hsa-miR-542-5p, hsa-miR-6815-5p, hsa-miR-153-5p, hsa-miR-6780b-3p, hsa-miR-4712-3p, hsa-miR-4296, hsa-miR-454-5p, hsa-miR-619-5p, hsa-miR-1200, hsa-miR-145-3p,
hsa-miR-4309, hsa-miR-8085, hsa-miR-505-5p, hsa-miR-376b-3p, hsa-miR-342-3p, hsa-miR-4519, hsa-miR-99a-5p, hsa-miR-6792-3p, hsa-miR-1183, hsa-miR-328-3p, hsa-miR-6504-3p, hsa-miR-3165, hsa-miR-30b-5p, hsa-miR-1260b, hsa-miR-128-2-5p, hsa-miR-4645-3p, hsa-miR-6089, hsa-miR-3714, hsa-miR-6761-5p, hsa-miR-3927-3p, hsa-miR-30a-5p, hsa-miR-6501-3p, hsa-miR-4422, hsa-miR-3679-3p, hsa-miR-4654,
hsa-miR-548z, hsa-miR-4279, hsa-miR-4747-5p, hsa-miR-4646-3p, hsa-miR-4539, hsa-miR-5002-3p, hsa-miR-3689b-3p, hsa-miR-6130, hsa-miR-524-5p, hsa-miR-450b-5p, hsa-miR-615-5p, hsa-miR-324-5p, hsa-miR-7158-5p, hsa-miR-95-3p, hsa-miR-3977, hsa-miR-6798-5p, hsa-miR-1226-3p, hsa-miR-5581-5p, hsa-miR-6729-5p, hsa-miR-338-3p, hsa-miR-19a-5p, hsa-miR-1255b-5p, hsa-miR-8081, hsa-miR-4789-5p, hsa-miR-3681-3p,
hsa-miR-3668, hsa-miR-4680-3p, hsa-miR-372-3p, hsa-miR-520f-3p, hsa-miR-548av-5p, hsa-miR-6513-5p, hsa-miR-3149, hsa-miR-4514, hsa-miR-6791-5p, hsa-miR-376c-3p, hsa-miR-6816-3p, hsa-miR-3605-5p, hsa-miR-93-3p, hsa-miR-8077, hsa-miR-548d-3p, hsa-miR-6890-3p, hsa-miR-634, hsa-miR-136-5p, hsa-miR-765, hsa-miR-6804-5p, hsa-miR-32-5p, hsa-miR-6753-3p, hsa-miR-4692, hsa-miR-660-3p, hsa-miR-217-5p,
hsa-miR-6755-5p, hsa-miR-486-3p, hsa-miR-4452, hsa-miR-548b-5p, hsa-miR-515-5p, hsa-miR-1913, hsa-miR-4312, hsa-miR-5698, hsa-miR-433-3p, hsa-miR-874-5p, hsa-miR-211-3p, hsa-miR-380-3p, hsa-miR-142-3p, hsa-miR-548x-5p, hsa-miR-4531, hsa-miR-4731-5p, hsa-miR-7114-5p, hsa-miR-4795-5p, hsa-miR-548t-5p, hsa-miR-4446-5p, hsa-miR-5707, hsa-miR-6838-5p, hsa-miR-6733-5p, hsa-miR-206, hsa-let-7f-2-3p,
hsa-miR-6862-5p, hsa-miR-526b-3p, hsa-miR-3126-5p, hsa-miR-5194, hsa-miR-574-5p, hsa-miR-92a-2-5p, hsa-miR-4760-3p, hsa-miR-6796-5p, hsa-miR-4476, hsa-miR-5193, hsa-miR-3913-5p, hsa-miR-483-3p, hsa-miR-7854-3p, hsa-miR-4755-3p, hsa-miR-937-5p, hsa-miR-548g-3p, hsa-miR-4999-5p, hsa-miR-374a-5p, hsa-miR-127-3p, hsa-miR-8485, hsa-miR-3617-5p, hsa-miR-6804-3p, hsa-miR-7162-3p, hsa-miR-3671, hsa-miR-146a-5p,
hsa-miR-4780, hsa-miR-1234-3p, hsa-miR-4428, hsa-miR-365a-3p, hsa-miR-3120-3p, hsa-miR-149-5p, hsa-miR-6835-3p, hsa-miR-3183, hsa-miR-4488, hsa-miR-4772-3p, hsa-miR-6809-3p, hsa-miR-4280, hsa-miR-512-3p, hsa-miR-548aj-3p, hsa-miR-4259, hsa-miR-499a-5p, hsa-miR-3929, hsa-miR-200a-3p, hsa-miR-4668-5p, hsa-miR-495-3p, hsa-miR-4700-5p, hsa-miR-6872-3p, hsa-miR-4261, hsa-miR-5088-3p, hsa-miR-4423-5p,
hsa-miR-365b-3p, hsa-miR-6846-5p, hsa-miR-4487, hsa-let-7c-3p, hsa-miR-488-5p, hsa-miR-4769-3p, hsa-miR-7702, hsa-miR-744-3p, hsa-miR-6086, hsa-miR-29b-1-5p, hsa-miR-3622b-3p, hsa-miR-506-5p, hsa-miR-3612, hsa-miR-1915-3p, hsa-miR-4688, hsa-miR-663a, hsa-miR-585-3p, hsa-miR-548ap-5p, hsa-miR-3187-3p, hsa-miR-4701-3p, hsa-miR-1244, hsa-miR-519b-3p, hsa-miR-1914-3p, hsa-miR-2276-5p, hsa-miR-331-3p,
hsa-miR-6717-5p, hsa-miR-6080, hsa-miR-744-5p, hsa-miR-6808-5p, hsa-miR-548w, hsa-miR-4728-3p, hsa-miR-4500, hsa-miR-205-5p, hsa-miR-559, hsa-miR-4779, hsa-miR-4310, hsa-miR-137-3p, hsa-miR-574-3p, hsa-miR-4653-5p, hsa-miR-202-3p, hsa-miR-603, hsa-miR-8072, hsa-miR-375-3p, hsa-miR-1229-3p, hsa-miR-4540, hsa-let-7b-3p, hsa-miR-7160-5p, hsa-miR-6785-5p, hsa-miR-6827-5p, hsa-miR-4254,
hsa-miR-877-5p, hsa-miR-1227-5p, hsa-miR-6760-5p, hsa-miR-548g-5p, hsa-miR-6840-3p, hsa-miR-548ar-5p, hsa-miR-6888-5p, hsa-miR-3690, hsa-miR-4749-3p, hsa-miR-133a-5p, hsa-miR-8059, hsa-miR-101-5p, hsa-miR-582-5p, hsa-miR-3650, hsa-miR-5007-5p, hsa-miR-22-3p, hsa-miR-4726-3p, hsa-miR-571, hsa-miR-345-5p, hsa-miR-6766-5p, hsa-miR-6132, hsa-miR-8074, hsa-miR-409-5p, hsa-miR-377-3p, hsa-miR-4756-3p,
hsa-miR-1255a, hsa-miR-6780a-5p, hsa-miR-20a-5p, hsa-miR-4284, hsa-miR-6813-5p, hsa-miR-548av-3p, hsa-miR-302f, hsa-miR-125b-5p, hsa-miR-26a-1-3p, hsa-miR-181a-5p, hsa-miR-4270, hsa-miR-4472, hsa-miR-3139, hsa-miR-3922-5p, hsa-miR-6831-5p, hsa-miR-133a-3p, hsa-miR-410-5p, hsa-miR-6869-5p, hsa-miR-6807-5p, hsa-miR-3122, hsa-miR-5008-3p, hsa-miR-4643, hsa-miR-890, hsa-miR-6883-5p, hsa-miR-1827,
hsa-miR-4721, hsa-miR-6499-3p, hsa-miR-501-3p, hsa-miR-3918, hsa-miR-514b-3p, hsa-miR-6789-3p, hsa-miR-6083, hsa-miR-3652, hsa-miR-4728-5p, hsa-miR-676-5p, hsa-miR-6737-3p, hsa-miR-1304-5p, hsa-miR-7158-3p, hsa-miR-449c-5p, hsa-miR-1825, hsa-miR-764, hsa-miR-532-3p, hsa-miR-4793-5p, hsa-miR-335-3p, hsa-miR-1297, hsa-miR-4455, hsa-miR-627-5p, hsa-miR-373-3p, hsa-miR-4673, hsa-miR-4268,
hsa-miR-4467, hsa-miR-130b-3p, hsa-miR-30c-2-3p, hsa-miR-4650-3p, hsa-miR-3921, hsa-miR-3184-5p, hsa-miR-8083, hsa-miR-7157-3p, hsa-miR-548b-3p, hsa-miR-512-5p, hsa-miR-6741-5p, hsa-miR-381-3p, hsa-miR-6777-5p, hsa-miR-6818-5p, hsa-miR-589-3p, hsa-miR-92b-3p, hsa-miR-6868-3p, hsa-miR-6836-5p, hsa-miR-6881-3p, hsa-miR-6510-5p, hsa-miR-454-3p, hsa-miR-192-5p, hsa-miR-4433a-3p, hsa-miR-4635, hsa-miR-4691-5p,
hsa-miR-193b-3p, hsa-miR-6828-5p, hsa-miR-3135b, hsa-miR-1249-5p, hsa-miR-4534, hsa-miR-26b-5p, hsa-miR-8064, hsa-miR-6516-3p, hsa-miR-6715a-3p, hsa-miR-502-3p, hsa-miR-4516, hsa-miR-30b-3p, hsa-miR-4517, hsa-miR-1262, hsa-miR-374b-5p, hsa-miR-4653-3p, hsa-miR-3665, hsa-miR-1288-3p, hsa-miR-7156-3p, hsa-miR-150-5p, hsa-miR-3141, hsa-miR-18b-3p, hsa-miR-30d-3p, hsa-miR-607, hsa-miR-30e-5p,
hsa-miR-619-3p, hsa-miR-4448, hsa-miR-130a-5p, hsa-miR-7113-3p, hsa-miR-185-5p, hsa-miR-577, hsa-miR-187-3p, hsa-miR-3609, hsa-miR-3180, hsa-miR-548at-5p, hsa-miR-8071, hsa-miR-1277-5p, hsa-miR-4776-3p, hsa-miR-4739, hsa-miR-6885-5p, hsa-miR-330-5p, hsa-miR-6855-5p, hsa-miR-3116, hsa-miR-7974, hsa-miR-6769b-3p, hsa-miR-302e, hsa-miR-450a-1-3p, hsa-miR-5693, hsa-miR-548m, hsa-miR-6738-5p,
hsa-miR-4526, hsa-miR-6771-5p, hsa-let-7i-5p, hsa-miR-324-3p, hsa-miR-4480, hsa-miR-4439, hsa-miR-6856-5p, hsa-miR-718, hsa-miR-6715b-3p, hsa-miR-3606-3p, hsa-miR-661, hsa-miR-4502, hsa-miR-29b-2-5p, hsa-miR-513a-5p, hsa-miR-653-5p, hsa-miR-5582-3p, hsa-miR-500b-5p, hsa-miR-367-3p, hsa-miR-624-5p, hsa-miR-1537-5p, hsa-miR-874-3p, hsa-miR-301a-3p, hsa-miR-548f-5p, hsa-miR-374c-3p, hsa-miR-6765-3p,
hsa-miR-6722-3p, hsa-miR-4659b-5p, hsa-miR-194-3p, hsa-miR-1343-5p, hsa-miR-6857-3p, hsa-miR-652-5p, hsa-miR-100-5p, hsa-miR-331-5p, hsa-miR-181c-3p, hsa-miR-6516-5p, hsa-miR-5697, hsa-miR-34a-5p, hsa-miR-670-3p, hsa-miR-1248, hsa-miR-101-3p, hsa-miR-4297, hsa-miR-1250-3p, hsa-miR-4803, hsa-miR-6875-5p, hsa-miR-561-5p, hsa-miR-105-5p, hsa-miR-548am-3p, hsa-miR-198, hsa-miR-2278, hsa-miR-204-3p,
hsa-miR-4709-3p, hsa-miR-888-5p, hsa-miR-4292, hsa-miR-31-5p, hsa-miR-3689c, hsa-miR-548e-5p, hsa-miR-4659b-3p, hsa-miR-892b, hsa-miR-4281, hsa-miR-6763-5p, hsa-miR-5688, hsa-miR-24-3p, hsa-miR-551a, hsa-miR-548ac, hsa-miR-548j-3p, hsa-miR-2054, hsa-miR-548aj-5p, hsa-miR-4457, hsa-miR-1268a, hsa-miR-4271, hsa-miR-4456, hsa-miR-1293, hsa-miR-99b-3p, hsa-miR-4741, hsa-miR-650,
hsa-miR-4750-3p, hsa-miR-4512, hsa-miR-5572, hsa-miR-5685, hsa-miR-548bb-5p, hsa-miR-6508-3p, hsa-miR-4329, hsa-miR-541-3p, hsa-miR-1246, hsa-miR-5589-3p, hsa-miR-1972, hsa-miR-8078, hsa-miR-641, hsa-miR-4263, hsa-miR-630, hsa-miR-92a-3p, hsa-miR-211-5p, hsa-miR-4298, hsa-miR-107, hsa-miR-5089-5p, hsa-miR-4794, hsa-miR-412-3p, hsa-miR-3129-5p, hsa-miR-522-3p, hsa-miR-200b-5p,
hsa-miR-6796-3p, hsa-miR-3180-3p, hsa-miR-4734, hsa-miR-548ah-3p, hsa-miR-103a-3p, hsa-miR-766-3p, hsa-miR-625-5p, hsa-miR-1281, hsa-miR-1273h-5p, hsa-miR-5196-3p, hsa-miR-2277-5p, hsa-miR-6754-5p, hsa-miR-520e-3p, hsa-miR-6780b-5p, hsa-miR-8080, hsa-miR-208b-3p, hsa-miR-147a, hsa-miR-6845-3p, hsa-miR-3171, hsa-miR-1-3p, hsa-miR-576-5p, hsa-miR-4436a, hsa-miR-6503-5p, hsa-miR-4714-5p, hsa-miR-548ae-5p,
hsa-miR-711, hsa-miR-3157-3p, hsa-miR-514a-3p, hsa-miR-216b-5p, hsa-miR-6812-5p, hsa-miR-623, hsa-miR-7853-5p, hsa-miR-3150a-3p, hsa-miR-299-5p, hsa-miR-185-3p, hsa-miR-6134, hsa-miR-4682, hsa-miR-4537, hsa-miR-664a-5p, hsa-miR-4644, hsa-miR-4320, hsa-miR-411-3p, hsa-miR-497-5p, hsa-miR-654-5p, hsa-miR-6825-5p, hsa-miR-98-5p, hsa-miR-6880-5p, hsa-miR-3646, hsa-miR-378a-3p, hsa-miR-3659,
hsa-miR-584-5p, hsa-miR-5581-3p, hsa-miR-6832-3p, hsa-miR-3934-5p, hsa-miR-1224-5p, hsa-miR-320a-3p, hsa-miR-4434, hsa-miR-1226-5p, hsa-miR-6791-3p, hsa-miR-6768-3p, hsa-miR-141-3p, hsa-miR-223-3p, hsa-miR-6842-5p, hsa-miR-34c-5p, hsa-miR-8087, hsa-miR-6734-3p, hsa-miR-6854-5p, hsa-miR-6128, hsa-miR-550a-3p, hsa-miR-27a-5p, hsa-miR-520a-3p, hsa-miR-6846-3p, hsa-miR-548ad-5p, hsa-miR-1306-5p, hsa-miR-140-5p,
hsa-miR-548ab, hsa-miR-3944-5p, hsa-miR-3978, hsa-miR-376a-3p, hsa-miR-6736-3p, hsa-miR-4768-5p, hsa-miR-651-3p, hsa-miR-6847-5p, hsa-miR-194-5p, hsa-miR-4278, hsa-miR-199a-3p, hsa-miR-425-5p, hsa-miR-6889-5p, hsa-miR-3622b-5p, hsa-miR-361-3p, hsa-miR-4433a-5p, hsa-miR-3611, hsa-miR-5008-5p, hsa-miR-31-3p, hsa-miR-4667-5p, hsa-miR-760, hsa-miR-3928-3p, hsa-miR-188-3p, hsa-miR-3622a-3p, hsa-miR-6733-3p,
hsa-miR-6786-3p, hsa-miR-19b-3p, hsa-miR-6842-3p, hsa-miR-3663-3p, hsa-miR-514b-5p, hsa-miR-135a-5p, hsa-miR-130a-3p, hsa-miR-4718, hsa-miR-6892-3p, hsa-miR-1299, hsa-miR-7111-3p, hsa-miR-1185-1-3p, hsa-miR-138-1-3p, hsa-miR-3675-3p, hsa-miR-3689d, hsa-miR-4724-3p, hsa-miR-3127-5p, hsa-miR-519a-3p, hsa-miR-548au-5p, hsa-miR-323b-3p, hsa-miR-3617-3p, hsa-miR-1324, hsa-miR-18a-3p, hsa-miR-525-5p, hsa-miR-3157-5p,
hsa-miR-3160-3p, hsa-miR-548az-5p, hsa-miR-4725-3p, hsa-miR-373-5p, hsa-miR-6869-3p, hsa-miR-186-5p, hsa-miR-214-3p, hsa-let-7e-5p, hsa-miR-6749-3p, hsa-miR-3613-3p, hsa-miR-6789-5p, hsa-miR-6829-3p, hsa-miR-6795-5p, hsa-miR-2277-3p, hsa-miR-770-5p, hsa-miR-371a-5p, hsa-miR-548k, hsa-miR-4291, hsa-miR-4276, hsa-let-7a-5p, hsa-miR-449a, hsa-miR-1236-3p, hsa-miR-5089-3p, hsa-miR-6841-5p, hsa-miR-3924,
hsa-let-7b-5p, hsa-miR-19a-3p, hsa-miR-1296-5p, hsa-miR-922, hsa-miR-6747-3p, hsa-miR-4633-3p, hsa-miR-483-5p, hsa-miR-219a-5p, hsa-miR-4322, hsa-miR-1266-5p, hsa-miR-509-3-5p, hsa-miR-130b-5p, hsa-miR-544b, hsa-miR-1288-5p, hsa-miR-431-5p, hsa-miR-4529-5p, hsa-miR-6811-3p, hsa-miR-346, hsa-miR-215-5p, hsa-miR-34b-3p, hsa-miR-149-3p, hsa-miR-6871-5p, hsa-miR-33b-5p, hsa-miR-4689, hsa-miR-1-5p,
hsa-miR-325, hsa-miR-6891-5p, hsa-miR-6777-3p, hsa-miR-3619-5p, hsa-miR-548l, hsa-miR-6876-5p, hsa-miR-448, hsa-miR-4723-3p, hsa-miR-10a-5p, hsa-miR-520a-5p, hsa-miR-4691-3p, hsa-miR-3672, hsa-miR-4648, hsa-miR-519d-3p, hsa-miR-7-5p, hsa-miR-219b-5p, hsa-miR-4499, hsa-miR-548e-3p, hsa-miR-575, hsa-miR-7847-3p, hsa-miR-527, hsa-miR-2682-5p, hsa-miR-645, hsa-miR-935, hsa-miR-208a-3p,
hsa-miR-5195-5p, hsa-miR-4717-5p, hsa-miR-34a-3p, hsa-miR-4524a-3p, hsa-miR-146b-5p, hsa-miR-581, hsa-miR-432-5p, hsa-miR-125b-1-3p, hsa-miR-384, hsa-let-7d-5p, hsa-miR-30c-5p, hsa-miR-1909-3p, hsa-miR-28-5p, hsa-miR-7160-3p, hsa-miR-6887-5p, hsa-miR-6801-5p, hsa-miR-4282, hsa-miR-7114-3p, hsa-miR-146a-3p, hsa-miR-3153, hsa-miR-4274, hsa-miR-27b-3p, hsa-miR-5590-3p, hsa-miR-1305, hsa-miR-6800-3p,
hsa-miR-6748-3p, hsa-miR-302c-3p, hsa-miR-106a-5p, hsa-miR-767-3p, hsa-miR-155-5p, hsa-miR-6893-3p, hsa-miR-7110-5p, hsa-miR-27a-3p, hsa-miR-652-3p, hsa-miR-3185, hsa-miR-302b-3p, hsa-miR-3692-3p, hsa-miR-4311, hsa-miR-642b-3p, hsa-miR-6090, hsa-miR-17-5p, hsa-miR-5192, hsa-miR-4680-5p, hsa-miR-1207-5p, hsa-miR-133b, hsa-miR-4672, hsa-miR-4424, hsa-miR-154-3p, hsa-miR-3201, hsa-miR-302d-3p,
hsa-miR-4681, hsa-miR-4262, hsa-miR-3189-3p, hsa-miR-7704, hsa-miR-6870-5p, hsa-miR-4685-3p, hsa-miR-5583-3p, hsa-miR-124-3p, hsa-miR-7159-5p, hsa-miR-6864-3p, hsa-miR-671-5p, hsa-miR-6828-3p, hsa-miR-520d-3p, hsa-miR-4666b, hsa-miR-1178-5p, hsa-miR-23b-3p, hsa-miR-1468-3p, hsa-miR-320b, hsa-miR-656-3p, hsa-miR-300, hsa-miR-6779-5p, hsa-miR-636, hsa-miR-1470, hsa-miR-7515, hsa-miR-4308,
hsa-miR-6501-5p, hsa-miR-3127-3p, hsa-miR-424-5p, hsa-miR-4441, hsa-miR-4675, hsa-miR-6077, hsa-miR-369-3p, hsa-miR-1225-3p, hsa-miR-6735-5p, hsa-miR-4660, hsa-miR-1910-3p, hsa-miR-4778-3p, hsa-miR-515-3p, hsa-miR-186-3p, hsa-miR-3190-3p, hsa-miR-3620-3p, hsa-miR-875-5p, hsa-miR-4293, hsa-miR-3927-5p, hsa-miR-145-5p, hsa-miR-4666a-3p, hsa-miR-4773, hsa-miR-10b-5p, hsa-miR-548c-5p, hsa-miR-548h-3p,
hsa-miR-142-5p, hsa-miR-8089, hsa-miR-4659a-3p, hsa-miR-15a-5p, hsa-miR-212-3p, hsa-miR-877-3p, hsa-miR-885-3p, hsa-miR-1296-3p, hsa-let-7f-5p, hsa-miR-6769b-5p, hsa-miR-4753-5p, hsa-miR-212-5p, hsa-miR-516b-5p, hsa-miR-6857-5p, hsa-miR-3664-3p, hsa-miR-143-3p, hsa-miR-190a-3p, hsa-miR-125a-3p, hsa-miR-3065-3p, hsa-miR-4782-5p, hsa-miR-330-3p, hsa-miR-548h-5p, hsa-miR-1292-5p, hsa-miR-4518, hsa-miR-371b-5p,
hsa-miR-155-3p, hsa-miR-320e, hsa-miR-3691-3p, hsa-miR-30e-3p, hsa-miR-578, hsa-miR-4695-3p, hsa-miR-99a-3p, hsa-miR-499b-3p, hsa-miR-3960, hsa-miR-8076, hsa-miR-6749-5p, hsa-miR-519e-3p, hsa-miR-5706, hsa-miR-5691, hsa-miR-3130-3p, hsa-miR-4510, hsa-miR-4640-3p, hsa-miR-8054, hsa-miR-4722-3p, hsa-miR-2115-5p, hsa-miR-376a-5p, hsa-miR-184, hsa-miR-4775, hsa-miR-627-3p, hsa-miR-222-3p,
hsa-miR-19b-1-5p, hsa-miR-3198, hsa-miR-3660, hsa-miR-3145-3p, hsa-miR-5787, hsa-miR-5692c, hsa-miR-4289, hsa-miR-4438, hsa-miR-138-5p, hsa-miR-4708-5p, hsa-miR-5584-5p, hsa-miR-7111-5p, hsa-miR-580-3p, hsa-miR-6754-3p, hsa-miR-6507-5p, hsa-miR-6081, hsa-miR-493-5p, hsa-miR-6505-3p, hsa-miR-29a-3p, hsa-miR-6780a-3p, hsa-miR-3173-3p, hsa-miR-5011-5p, hsa-miR-6817-5p, hsa-miR-3934-3p, hsa-miR-6867-3p,
hsa-miR-33a-5p, hsa-miR-2681-5p, hsa-miR-29c-3p, hsa-miR-485-5p, hsa-miR-4508, hsa-miR-1185-2-3p, hsa-miR-7155-5p, hsa-miR-3145-5p, hsa-miR-196b-5p, hsa-miR-7154-3p, hsa-miR-4762-5p, hsa-miR-6769a-5p, hsa-miR-513c-5p, hsa-miR-511-3p, hsa-miR-642a-3p, hsa-miR-4642, hsa-miR-583, hsa-miR-6805-3p, hsa-miR-4458, hsa-miR-628-3p, hsa-miR-506-3p, hsa-miR-1307-3p, hsa-miR-548i, hsa-miR-500b-3p, hsa-miR-519d-5p,
hsa-miR-302a-3p, hsa-miR-4761-3p, hsa-miR-873-3p, hsa-miR-548aq-3p, hsa-miR-568, hsa-miR-4436b-5p, hsa-miR-181b-5p, hsa-miR-96-5p, hsa-miR-362-3p, hsa-miR-494-5p, hsa-miR-6721-5p, hsa-miR-455-3p, hsa-miR-1284, hsa-miR-5047, hsa-miR-3678-3p, hsa-miR-590-5p, hsa-miR-6894-5p, hsa-miR-363-5p, hsa-miR-9-5p, hsa-miR-3662, hsa-miR-590-3p, hsa-miR-567, hsa-miR-6886-3p, hsa-miR-4687-3p, hsa-miR-4530,
hsa-miR-200c-3p, hsa-miR-6810-5p, hsa-miR-6124, hsa-miR-887-5p, hsa-miR-579-3p, hsa-miR-4667-3p, hsa-miR-1283, hsa-miR-6877-5p, hsa-miR-4668-3p, hsa-miR-215-3p, hsa-miR-1233-5p, hsa-miR-23a-3p, hsa-miR-6752-5p, hsa-miR-4697-5p, hsa-miR-429, hsa-miR-5579-3p, hsa-miR-3915, hsa-miR-1908-5p, hsa-miR-224-3p, hsa-miR-4252, hsa-miR-4286, hsa-miR-214-5p, hsa-miR-4485-5p, hsa-miR-2467-3p, hsa-miR-1224-3p,
hsa-miR-551b-3p, hsa-miR-6743-5p, hsa-miR-106b-5p, hsa-miR-4265, hsa-miR-15a-3p, hsa-miR-1260a, hsa-miR-6088, hsa-miR-1247-3p, hsa-miR-4789-3p, hsa-miR-9-3p, hsa-miR-24-2-5p, hsa-miR-29b-3p, hsa-miR-451b, hsa-miR-18a-5p, hsa-miR-1976, hsa-miR-548au-3p, hsa-miR-423-5p, hsa-miR-4533, hsa-miR-95-5p, hsa-miR-5003-5p, hsa-miR-4638-5p, hsa-miR-3940-3p, hsa-miR-297, hsa-let-7a-3p, hsa-miR-4495,
hsa-miR-3685, hsa-miR-615-3p, hsa-miR-596, hsa-miR-4295, hsa-miR-4420, hsa-miR-6881-5p, hsa-miR-148a-3p, hsa-miR-6858-5p, hsa-miR-580-5p, hsa-miR-7705, hsa-miR-3919, hsa-miR-3910, hsa-miR-20b-5p, hsa-miR-4735-5p, hsa-miR-4717-3p, hsa-miR-4791, hsa-miR-216b-3p, hsa-miR-6832-5p, hsa-miR-3943, hsa-miR-500a-5p, hsa-miR-6509-5p, hsa-miR-4640-5p, hsa-miR-221-3p, hsa-miR-503-5p, hsa-miR-513b-5p,
hsa-miR-3941, hsa-miR-4696, hsa-miR-889-3p, hsa-miR-494-3p, hsa-miR-371b-3p, hsa-miR-6756-5p, hsa-miR-4760-5p, hsa-miR-17-3p, hsa-miR-296-3p, hsa-miR-379-3p, hsa-miR-572, hsa-let-7c-5p, hsa-miR-938, hsa-miR-4469, hsa-miR-3667-3p, hsa-miR-6848-5p, hsa-miR-875-3p, hsa-miR-122-5p, hsa-miR-5000-3p, hsa-miR-1292-3p, hsa-miR-498-5p, hsa-miR-2355-5p, hsa-miR-3658, hsa-miR-6793-3p, hsa-miR-4520-3p,
hsa-miR-3148, hsa-miR-4710, hsa-miR-132-3p, hsa-miR-887-3p, hsa-miR-98-3p, hsa-miR-191-5p, hsa-miR-767-5p, hsa-miR-7151-3p, hsa-miR-6873-3p, hsa-miR-6787-5p, hsa-miR-301b-3p, hsa-miR-4676-5p, hsa-miR-6770-5p, hsa-miR-126-3p, hsa-miR-573, hsa-miR-504-3p, hsa-miR-4639-3p, hsa-miR-4478, hsa-miR-3614-3p, hsa-miR-6737-5p, hsa-miR-644a, hsa-miR-892a, hsa-miR-6762-5p, hsa-miR-6797-5p, hsa-miR-410-3p,
hsa-miR-6778-3p, hsa-miR-423-3p, hsa-miR-4513, hsa-miR-328-5p, hsa-miR-4267, hsa-miR-548aq-5p, hsa-miR-7109-5p, hsa-miR-6853-5p, hsa-miR-6500-5p, hsa-miR-548ae-3p, hsa-miR-509-5p, hsa-miR-6819-5p, hsa-miR-657, hsa-miR-491-3p, hsa-miR-5092, hsa-miR-4465, hsa-miR-3136-5p, hsa-miR-3158-5p, hsa-miR-6794-5p, hsa-miR-4313, hsa-miR-6805-5p, hsa-miR-4755-5p, hsa-miR-4505, hsa-miR-4753-3p, hsa-miR-761,
hsa-miR-3169, hsa-miR-181b-3p, hsa-miR-548ah-5p, hsa-miR-4690-3p, hsa-miR-5582-5p, hsa-miR-6799-5p, hsa-miR-4504, hsa-miR-1911-3p, hsa-miR-210-3p, hsa-miR-3140-3p, hsa-miR-8057, hsa-miR-520g-3p, hsa-miR-548ak, hsa-miR-320c, hsa-miR-323a-5p, hsa-miR-378a-5p, hsa-miR-223-5p, hsa-miR-6817-3p, hsa-miR-18b-5p, hsa-miR-519c-3p, hsa-miR-5589-5p, hsa-miR-216a-3p, hsa-miR-5703, hsa-miR-642a-5p, hsa-miR-4770,
hsa-miR-4703-3p, hsa-miR-296-5p, hsa-miR-639, hsa-miR-499a-3p, hsa-miR-203a-3p, hsa-miR-501-5p, hsa-miR-4483, hsa-miR-7157-5p, hsa-miR-593-5p, hsa-miR-6129, hsa-miR-320d, hsa-miR-6893-5p, hsa-miR-6720-5p, hsa-miR-1301-3p, hsa-miR-148b-3p, hsa-miR-6756-3p, hsa-miR-6879-5p, hsa-miR-6867-5p, hsa-miR-7107-3p, hsa-miR-548v, hsa-miR-4493, hsa-miR-6849-3p, hsa-miR-548a-5p, hsa-miR-526b-5p, hsa-miR-518a-5p,
hsa-miR-6851-5p, hsa-miR-613, hsa-miR-4324, hsa-miR-5000-5p, hsa-miR-6741-3p, hsa-miR-193a-3p, hsa-miR-4756-5p, hsa-miR-525-3p, hsa-miR-5195-3p, hsa-miR-616-5p, hsa-miR-6838-3p, hsa-miR-3689a-3p, hsa-miR-1261, hsa-miR-4707-5p, hsa-miR-34b-5p, hsa-miR-6795-3p, hsa-miR-892c-5p, hsa-miR-548d-5p, hsa-miR-4732-5p, hsa-miR-597-5p, hsa-miR-6854-3p, hsa-miR-1321, hsa-miR-4325, hsa-miR-190b-5p, hsa-miR-371a-3p,
hsa-miR-4524b-3p, hsa-miR-6752-3p, hsa-miR-558, hsa-miR-4725-5p, hsa-miR-6847-3p, hsa-miR-6783-5p, hsa-miR-141-5p, hsa-miR-548am-5p, hsa-miR-4447, hsa-miR-1268b, hsa-miR-6127, hsa-miR-139-5p, hsa-miR-323b-5p, hsa-miR-6835-5p, hsa-miR-6085, hsa-miR-1179, hsa-miR-7-1-3p, hsa-miR-6808-3p, hsa-miR-490-3p, hsa-miR-6772-5p, hsa-miR-3163, hsa-miR-6879-3p, hsa-miR-5571-5p, hsa-miR-92b-5p, hsa-miR-664b-3p,
hsa-miR-6778-5p, hsa-miR-670-5p, hsa-miR-592, hsa-miR-4706, hsa-miR-3150b-3p, hsa-miR-224-5p, hsa-miR-6074, hsa-miR-449b-3p, hsa-miR-6887-3p, hsa-miR-370-3p, hsa-miR-298, hsa-miR-3616-3p, hsa-miR-4433b-5p, hsa-miR-6731-5p, hsa-miR-196a-5p, hsa-miR-6511a-5p, hsa-miR-3158-3p, hsa-miR-4486, hsa-miR-6833-5p, hsa-miR-221-5p, hsa-miR-4804-3p, hsa-miR-143-5p, hsa-miR-1245b-5p, hsa-miR-490-5p, hsa-miR-2110,
hsa-miR-543, hsa-miR-1252-3p, hsa-miR-6875-3p, hsa-miR-4724-5p, hsa-miR-21-5p, hsa-miR-4769-5p, hsa-miR-2861, hsa-miR-1237-3p, hsa-miR-4287, hsa-miR-487a-3p, hsa-miR-3202, hsa-miR-6826-3p, hsa-miR-4649-3p, hsa-miR-93-5p, hsa-miR-6873-5p, hsa-miR-7106-5p, hsa-miR-195-5p, hsa-miR-548bb-3p, hsa-miR-377-5p, hsa-miR-6506-5p, hsa-miR-520h, hsa-miR-4704-3p, hsa-miR-8082, hsa-miR-612, hsa-miR-4527,
hsa-miR-4450, hsa-miR-513c-3p, hsa-miR-4645-5p, hsa-miR-135b-5p, hsa-miR-204-5p, hsa-miR-4257, hsa-miR-6790-5p, hsa-miR-8061, hsa-miR-451a, hsa-miR-6765-5p, hsa-miR-6822-3p, hsa-let-7g-5p, hsa-miR-6802-5p, hsa-miR-5590-5p, hsa-miR-3180-5p, hsa-miR-4266, hsa-miR-19b-2-5p, hsa-miR-7843-5p, hsa-miR-5004-5p, hsa-miR-638, hsa-miR-4656, hsa-miR-92a-1-5p, hsa-miR-548j-5p, hsa-miR-5196-5p, hsa-miR-664a-3p,
hsa-miR-4301, hsa-miR-6819-3p, hsa-miR-181d-5p, hsa-miR-6764-5p, hsa-miR-520b-3p, hsa-miR-326, hsa-miR-6126, hsa-miR-9500, hsa-miR-4742-3p, hsa-miR-668-3p, hsa-miR-4796-3p, hsa-miR-5586-5p, hsa-miR-4700-3p, hsa-miR-3666, hsa-miR-548c-3p, hsa-miR-3142, hsa-miR-4763-3p, hsa-miR-6834-5p, hsa-miR-548y, hsa-miR-4430, hsa-miR-26a-5p, hsa-miR-450a-2-3p, hsa-miR-432-3p, hsa-miR-769-5p, hsa-miR-197-3p,
hsa-miR-4290, hsa-miR-4726-5p, hsa-miR-4306, hsa-miR-7110-3p, hsa-miR-182-5p, hsa-miR-548x-3p

microRNA set: Parathyroid hormone synthesis, secretion and action
